Set: PMC2945950__F6
Species: Homo sapiens
Database: Harmonizome dataset PFOCR Pathway Figure Associations 2023
Description: Triangulated graph Dt obtained from BCR pathway (Pathway Figure Optical Character Recognition, )
Study: PMC2945950
Link: https://pfocr.wikipathways.org/figures/PMC2945950__F6.html
Set type: pathway

Genes (13):
BCL10, BLNK, BTK, CD19, CD22, CD72, CD81, GRB2, GSK3B, LYN, PLCG2, RASGRP3, SYK
